# ATPase regulator activity (GO:0060590)

Organism: Caenorhabditis elegans
Source: WormEnrichr library GO Molecular Function AutoRIF Predicted zscore
Set type: genes predicted for the term from their co-expression with genes already linked to it

Genes (200):
adr-1, afd-1, ama-1, ani-1, apc-1, apc-17, apr-1, arid-1, aspm-1, athp-1, atl-1, atm-1, attf-3, B0511.12, bltp-2, bmk-1, C06B8.7, C32D5.10, C50F2.2, cam-1, cand-1, cbp-1, ccar-1, cdh-4, chd-3,
chd-7, cip-2A, citk-1, citk-2, cmtr-1, cnk-1, cnt-2, cpsf-1, csk-1, dcaf-1, depd-5, dhc-1, dip-2, dog-1, dpy-28, ecps-1, eel-1, egl-27, emb-5, evl-14, F46H5.4, F54B3.1, fhip-1, gcn-2, gei-6,
gei-8, gex-2, gex-3, gsox-1, H05C05.1, hcp-1, hcp-6, hecd-1, hex-3, him-1, hmp-1, hmp-2, hmr-1, hrpr-1, hrpu-1, icp-1, ints-1, ints-2, isw-1, klp-19, lat-1, let-363, let-418, let-526, let-711,
let-765, lex-1, lin-13, lin-36, lin-38, lin-49, lrp-2, lst-6, M03C11.3, maco-1, magu-1, mask-1, mcd-1, mel-11, mel-28, mep-1, met-2, mig-38, mrck-1, mtm-3, mtm-5, nmy-2, npp-10, npp-14, npp-21,
npp-3, npp-6, npp-7, par-3, par-4, pbrm-1, phf-10, phka-1, phkb-1, picd-1, pis-1, plx-1, pole-1, pop-1, ppm-1.D, pqn-20, pqn-59, pqn-87, prp-8, rbc-2, rbm-26, rbr-2, rga-4, rgr-1, rha-1,
rig-4, rin-1, rod-1, rrf-3, rsa-2, sam-10, sas-1, sax-7, scc-1, scc-2, scc-3, sdc-3, sel-2, set-16, sfa-1, sftb-1, sin-3, sma-1, smc-3, smc-4, smc-6, smgl-1, snf-6, snrp-200, soap-1,
sop-3, spdl-1, spin-4, spr-5, spt-5, src-1, ssl-1, sur-2, swsn-4, swsn-7, T24B8.7, taf-1, taf-2, taf-6.2, tam-1, tbc-9, tcer-1, ten-1, tftc-1, tim-1, tmem-131, tol-1, top-2, tra-2, tres-1,
trpp-9, trr-1, tsct-2, ubr-4, ubr-5, unc-40, unc-71, usp-48, vab-1, vps-11, vps-15, vps-50, W04A8.6, wnk-1, xpd-1, Y38C1BA.1, Y48G1C.8, Y50D7A.8, Y53F4B.9, Y71G12B.13, Y77E11A.7, Y79H2A.3, zfr-1, ZK688.5, zyg-9
